Organism: Homo sapiens
Source: Harmonizome dataset Pathway Commons Protein-Protein Interactions
Set type: interacting protein
Association: protein-protein associations from low-throughput or high-throughput protein-protein interaction data
Measurement: association by data aggregation

Genes (11):
- ANXA1 (annexin A1)
- ANXA7 (annexin A7)
- CDKN1A (cyclin dependent kinase inhibitor 1A)
- GSK3B (glycogen synthase kinase 3 beta)
- NR1H2 (nuclear receptor subfamily 1 group H member 2)
- NRF1 (nuclear respiratory factor 1)
- PIN1 (peptidylprolyl cis/trans isomerase, NIMA-interacting 1)
- RAP1B (RAP1B, member of RAS oncogene family)
- RCC1 (regulator of chromosome condensation 1)
- SMN2 (survival of motor neuron 2, centromeric)
- TK1 (thymidine kinase 1)

Gene set: CSAD
cysteine sulfinic acid decarboxylase. This gene encodes a member of the group 2 decarboxylase family. A similar protein in rodents plays a role in multiple biological processes as the rate-limiting enzyme in taurine biosynthesis, catalyzing the decarboxylation of cysteinesulfinate to hypotaurine. Alternatively spliced transcript variants encoding multiple isoforms have been observed for this gene. [provided by RefSeq, Sep 2011] (NCBI Entrez Gene Database, 51380)
Link: http://www.ncbi.nlm.nih.gov/gene/51380
